Organism: Homo sapiens
Source: CellMarker 2.0
Tissue: Optic nerve
Condition: normal

Marker genes (1):
- AIF1 (allograft inflammatory factor 1): reported as IBA1; experiment (PMID 22969072)

Cell type: Microglial cell, Optic nerve
Cell Ontology: CL:0000129
Papers: Visual functional and histopathological correlation in experimental autoimmune optic neuritis. Investigative ophthalmology & visual science 2012 (PMID 22969072)
